GO term: GATOR2 complex
Species: Drosophila melanogaster
Database: Gene Ontology annotations
Description: A multiprotein subcomplex of the GATOR complex that regulates TORC1 signaling by interacting with the Rag GTPase. In human, this complex consists of WDR24, WDR59, MIOS, SEH1L, and SEC13. In S. cerevisiae, this complex is referred to as SEACAT and contains the Sea2p, Sea3p, Sea4p, Seh1p, Sec13p proteins.
Identifier: GO:0061700
Synonyms: SEACAT complex
Parent terms: is a protein-containing complex; part of Seh1-associated complex
Aspect: cellular component
Evidence codes: IBA biological aspect of ancestor; IDA direct assay; NAS non-traceable author statement; TAS traceable author statement

Genes annotated directly (6):
- mio (missing oocyte): part of, IDA PMID:27166823; NAS PMID:27166823
- Nprl3 (Nitrogen permease regulator-like 3): part of, IDA PMID:27166823
- Nup44A (Nucleoporin at 44A): part of, IDA PMID:27166823; NAS PMID:27166823; TAS PMID:27166823
- Sec13 (Secretory 13): part of, NAS PMID:27166823; TAS PMID:27166823
- Wdr24 (WD repeat domain 24): part of, IDA PMID:27166823; NAS PMID:27166823; TAS PMID:27166823; IBA
- Wdr59 (WD repeat domain 59): part of, NAS PMID:27166823; TAS PMID:27166823; IDA PMID:36577058
